Organism: Homo sapiens
Source: Enrichr library GeDiPNet 2023
Set type: genes associated with a disease
Resource: http://gedipnet.bicnirrh.res.in/

Genes (53):
- DMD (dystrophin)
- ARX (aristaless related homeobox)
- AGTR2 (angiotensin II receptor type 2)
- PAK3 (p21 (RAC1) activated kinase 3)
- PQBP1 (polyglutamine binding protein 1)
- NEXMIF (neurite extension and migration factor)
- ARHGEF6 (Rac/Cdc42 guanine nucleotide exchange factor 6)
- HSD17B10 (hydroxysteroid 17-beta dehydrogenase 10)
- RAB39B (RAB39B, member RAS oncogene family)
- MED12 (mediator complex subunit 12)
- ZNF711 (ZFX family zinc finger ZNF711)
- MID2 (midline 2)
- SLC9A7 (solute carrier family 9 member A7)
- KIF4A (kinesin family member 4A)
- POLA1 (DNA polymerase alpha 1, catalytic subunit)
- UBE2A (ubiquitin conjugating enzyme E2 A)
- GRIA3 (glutamate ionotropic receptor AMPA type subunit 3)
- THOC2 (THO complex subunit 2)
- IL1RAPL1 (interleukin 1 receptor accessory protein like 1)
- CUL4B (cullin 4B)
- USP27X (ubiquitin specific peptidase 27 X-linked)
- RBMX (RNA binding motif protein X-linked)
- CNKSR2 (connector enhancer of kinase suppressor of Ras 2)
- MECP2 (methyl-CpG binding protein 2)
- DLG3 (discs large MAGUK scaffold protein 3)
- USP9X (ubiquitin specific peptidase 9 X-linked)
- ZNF41 (zinc finger protein 41)
- SHROOM4 (shroom family member 4)
- LAS1L (LAS1 like ribosome biogenesis factor)
- HCFC1 (host cell factor C1)
- HDAC8 (histone deacetylase 8)
- SMS (spermine synthase)
- SYP (synaptophysin)
- CLCN4 (Cl-/H+ antiporter 4)
- STEEP1 (STING1 ER exit protein 1)
- PHF8 (PHD finger protein 8)
- DDX3X (DEAD-box helicase 3 X-linked)
- CASK (calcium/calmodulin dependent serine protein kinase)
- UPF3B (UPF3B regulator of nonsense mediated mRNA decay)
- ACSL4 (acyl-CoA synthetase long chain family member 4)
- GDI1 (GDP dissociation inhibitor 1)
- RPS6KA3 (ribosomal protein S6 kinase A3)
- RLIM (ring finger protein, LIM domain interacting)
- TSPAN7 (tetraspanin 7)
- ALG13 (ALG13 UDP-N-acetylglucosaminyltransferase subunit)
- ATP6AP2 (ATPase H+ transporting accessory protein 2)
- FRMPD4 (FERM and PDZ domain containing 4)
- KLHL15 (kelch like family member 15)
- IQSEC2 (IQ motif and Sec7 domain ArfGEF 2)
- PTCHD1 (patched domain containing 1)
- FTSJ1 (FtsJ RNA 2'-O-methyltransferase 1)
- ZNF81 (zinc finger protein 81)
- FGD1 (FYVE, RhoGEF and PH domain containing 1)

Set: Mental Retardation, X-Linked
